SM2L.a
Caenorhabditis elegans, WormBase anatomy annotations

post-embryonic cell of pedigree SM2L.a

Identifier: WBbt:0007312
Parent terms: is a post-embryonic cell

Genes expressed here (1):
- dig-1 (Mesocentin): WBPaper00028377
